GO term: tRNA stabilization
Species: Sus scrofa
Database: Gene Ontology annotations
Description: Prevention of degradation of tRNA molecules.
Identifier: GO:0036416
Parent terms: is a regulation of tRNA stability; is a RNA stabilization; is a negative regulation of tRNA catabolic process
Aspect: biological process
Evidence codes: IEA electronic annotation

Genes annotated directly (2):
- RNH1 (ribonuclease/angiogenin inhibitor 1): involved in, IEA
- METTL1 (methyltransferase 1, tRNA methylguanosine): involved in, IEA
